Organism: Caenorhabditis elegans
Source: Alliance of Genome Resources curated wild-type expression

Genes expressed here (2):
- egl-18 (Putative transcription factor egl-18): (Nematoda Life Stage, in situ reporter) PMID:11532911
- elt-6 (Transcription factor elt-6): (Nematoda Life Stage, in situ reporter) PMID:11532911

Structure: ABarpaappp
Embryonic cell of lineage ABarpaappp fuses into embryonic large hypodermal syncytium hyp7.
Identifier: WBbt:0006070
Parent terms: is a embryonic cell; is a hyp7 precursor cell
